GA10 HAEMATOPOIETIC AND LYMPHOID TISSUE
Homo sapiens, Enrichr library Cancer Cell Line Encyclopedia

Set type: genes highly expressed in a cancer cell line relative to other lines
Resource: https://portals.broadinstitute.org/ccle/home

Genes (256):
SEPTIN12, ABI3, ACER1, ACSF3, ACY3, ADARB2-AS1, ADGRF3, AFF2, AICDA, ALOX5, ANKRD36BP2, ANKRD60, AP3B1, APOF, ARL11, ATOH7, BACH2, BEND4, BEST3, BLK, BMP3, BTLA, BTN1A1, C11orf42, C15orf32,
C1orf220, C9, CAPSL, CARMIL2, CD180, CD19, CD22, CD27, CD37, CD52, CD72, CD79A, CD79B, CD84, CELA3B, CEMP1, CETN1, CFAP97D1, CHAT, CHIA, CIMIP4, CLECL1, CLRN1-AS1, COL27A1, CPNE5,
CRHBP, CXCR5, CYB5R5, CYBB, DAO, DCAF1, DCLK3, DDX28, DEFB121, DKFZp451B082, DNAH10, DNASE1L2, DOK3, DTX1, DYNLT2, ELL3, EML6, EPM2A, ESR2, FABP2, FANCA, FCRL1, FCRL2, FCRL3, FCRL5,
FCRLA, FLJ23865, FLJ32154, FMO1, FOLR2, GABRR3, GCSAM, GHSR, GPHB5, GPLD1, GPM6A, GPR18, GPR52, GRAP, GSC2, HLA-DOB, HRK, HVCN1, IFNA21, IGHV4-34, IGKC, IGKV4-1, IGLL1, IGLV6-57, IKZF3,
IRF8, JCHAIN, KBTBD8, KCNH4, KIR2DL1, KLF15, KLRA1P, KLRC4, KMO, KRTAP7-1, LCK, LCN8, LINC00427, LINC01565, LINC02907, LOC100128751, LOC100129961, LOC100130458, LOC100131496, LOC100287015, LOC100287598, LOC100505474, LOC100505525, LOC100505716, LOC100505851,
LOC100505933, LOC100505960, LOC100506051, LOC100506406, LOC100506495, LOC100506681, LOC100506757, LOC100506762, LOC100506817, LOC100507006, LOC100507034, LOC100507058, LOC100507266, LOC100507274, LOC100507443, LOC100507616, LOC100652911, LOC100652917, LOC255654, LOC282997, LOC284933, LOC285501, LOC338588, LOC339568, LOC339666,
LOC348761, LOC400891, LOC400958, LOC646576, LOC729121, LRRC55, LY86, LYZL4, MAJIN, MDS2, MGC34800, MIR600HG, MIXL1, MMP27, MS4A1, MYO3A, N4BP3, NAPSA, NAPSB, NEIL1, NFATC1, NIBAN3, NLRP7, OCLM, OGG1,
OPN5, OR2B2, OR51I2, OR7D2, PCDH11Y, PCDHA6, PCDHGC4, PDZD9, PDZRN4, PHYHD1, PKHD1L1, PLA2G2E, PLCH2, PNOC, POU2AF1, PPP1R16B, PPP1R2C, PPP2R3B, PRDM15, PRDM8, PRKY, PRSS58, PTPRCAP, PVRIG, PYHIN1,
PYY2, R3HDML, RBMY3AP, RGS13, RLN3, RNF144B, RUBCNL, S100Z, S1PR2, SCTR, SERHL2, SHCBP1L, SHLD1, SIT1, SLAMF6, SLC25A27, SLC6A11, SNHG4, SNX22, SOX21, SPEM1, SPEM2, SPIB, ST7-OT4, STAP1,
TAGAP, TAKR, TAS2R41, TBL1Y, TCL1A, TCL1B, TERT, THRSP, TLR10, TLR7, TLR9, TNFRSF17, TNFSF8, TNR, TRAJ41, TRAPPC2L, TRAV10, TRAV40, TSGA13, UBE2NL, UBQLN3, VAMP1, VN1R10P, VPREB3, XK,
ZAP70, ZC3H12B, ZC3H18, ZNF101, ZNF32-AS3, ZNF385B
